Organism: Rattus norvegicus
Source: Gene Ontology annotations
Aspect: molecular function
Evidence codes: IBA biological aspect of ancestor; IDA direct assay; IEA electronic annotation; ISO sequence orthology

Genes annotated directly (6):
- Grk1: enables, IEA; ISO
- Grk2: enables, IDA PMID:1403099; IEA; IBA; ISO
- Grk3: enables, IDA PMID:1403099; IEA; IBA; ISO
- Grk4: enables, IEA; ISO
- Grk5: enables, IEA
- Grk6: enables, IDA PMID:12810562; IEA; IBA; ISO

GO term: G protein-coupled receptor kinase activity
Catalysis of the reaction: ATP + G protein-coupled receptor = ADP + G protein-coupled receptor phosphate.
Identifier: GO:0004703
Synonyms: G protein coupled receptor phosphorylating protein kinase activity; G-protein-coupled receptor phosphorylating protein kinase activity; GPCR phosphorylating protein kinase activity
Parent terms: is a protein serine/threonine kinase activity
Child terms with annotated genes: rhodopsin kinase activity (2)
